abnormality of thyroid morphology
Homo sapiens, Harmonizome dataset HPO Gene-Disease Associations

A structural abnormality of the thyroid gland. (Human Phenotype Ontology, HP_0011772)

Link: http://compbio.charite.de/hpoweb/showterm?id=HP:0011772
Set type: phenotype
Association: gene-phenotype associations by mapping disease genes to disease phenotypes
Measurement: association by data aggregation

Genes (83):
- ADA (adenosine deaminase)
- AKT1 (AKT serine/threonine kinase 1)
- ALMS1 (ALMS1 centrosome and basal body associated protein)
- APC (APC regulator of Wnt signaling pathway)
- C1S (complement C1s)
- CCBE1 (collagen and calcium binding EGF domains 1)
- CCDC6 (coiled-coil domain containing 6)
- CDC73 (cell division cycle 73)
- CHD7 (chromodomain helicase DNA binding protein 7)
- DCLRE1C (DNA cross-link repair 1C)
- DICER1 (dicer 1, ribonuclease III)
- DIO1 (iodothyronine deiodinase 1)
- DUOX2 (dual oxidase 2)
- DUOXA2 (dual oxidase maturation factor 2)
- ECE1 (endothelin converting enzyme 1)
- EDN3 (endothelin 3)
- EDNRB (endothelin receptor type B)
- EYA1 (EYA transcriptional coactivator and phosphatase 1)
- FLCN (folliculin)
- FOXE1 (forkhead box E1)
- FOXI1 (forkhead box I1)
- GDNF (glial cell derived neurotrophic factor)
- GLI3 (GLI family zinc finger 3)
- GNAS (GNAS complex locus)
- GOLGA5 (golgin A5)
- IDH1 (isocitrate dehydrogenase (NADP(+)) 1)
- IDH2 (isocitrate dehydrogenase (NADP(+)) 2)
- IL2RG (interleukin 2 receptor subunit gamma)
- IL7R (interleukin 7 receptor)
- IYD (iodotyrosine deiodinase)
- JAG1 (jagged canonical Notch ligand 1)
- KCNJ10 (potassium inwardly rectifying channel subfamily J member 10)
- KLLN (killin, p53 regulated DNA replication inhibitor)
- L1CAM (L1 cell adhesion molecule)
- LIG4 (DNA ligase 4)
- MINPP1 (multiple inositol-polyphosphate phosphatase 1)
- MLH1 (mutL homolog 1)
- MSH2 (mutS homolog 2)
- MSH6 (mutS homolog 6)
- MT-CO1 (mitochondrially encoded cytochrome c oxidase I)
- MT-CO2 (mitochondrially encoded cytochrome c oxidase II)
- MT-CO3 (mitochondrially encoded cytochrome c oxidase III)
- MT-ND1 (mitochondrially encoded NADH dehydrogenase 1)
- MT-ND4 (mitochondrially encoded NADH dehydrogenase 4)
- MT-ND5 (mitochondrially encoded NADH dehydrogenase 5)
- MT-ND6 (mitochondrially encoded NADH dehydrogenase 6)
- MT-TF (mitochondrially encoded tRNA phenylalanine)
- MT-TH (mitochondrially encoded tRNA histidine)
- MT-TL1 (mitochondrially encoded tRNA leucine 1 (UUA/G))
- MT-TQ (mitochondrially encoded tRNA glutamine)
- MT-TS1 (mitochondrially encoded tRNA serine 1 (UCN))
- MT-TS2 (mitochondrially encoded tRNA serine 2 (AGU/C))
- MT-TW (mitochondrially encoded tRNA tryptophan)
- NCOA4 (nuclear receptor coactivator 4)
- NKX2-1 (NK2 homeobox 1)
- NKX2-5 (NK2 homeobox 5)
- NRAS (NRAS proto-oncogene, GTPase)
- NRTN (neurturin)
- NSDHL (NAD(P) dependent 3-beta-hydroxysteroid dehydrogenase NSDHL)
- NTRK1 (neurotrophic receptor tyrosine kinase 1)
- PAX8 (paired box 8)
- PCM1 (pericentriolar material 1)
- PIK3CA (phosphatidylinositol-4,5-bisphosphate 3-kinase catalytic subunit alpha)
- PLCG2 (phospholipase C gamma 2)
- PMS2 (PMS1 homolog 2, mismatch repair system component)
- PRKAR1A (protein kinase cAMP-dependent type I regulatory subunit alpha)
- PTEN (phosphatase and tensin homolog)
- RAG1 (recombination activating 1)
- RAG2 (recombination activating 2)
- RET (ret proto-oncogene)
- RMRP (RNA component of mitochondrial RNA processing endoribonuclease)
- SDHB (succinate dehydrogenase complex iron sulfur subunit B)
- SDHC (succinate dehydrogenase complex subunit C)
- SDHD (succinate dehydrogenase complex subunit D)
- SLC26A4 (solute carrier family 26 member 4)
- SLC5A5 (solute carrier family 5 member 5)
- TG (thyroglobulin)
- THRB (thyroid hormone receptor beta)
- TPO (thyroid peroxidase)
- TRIM24 (tripartite motif containing 24)
- TRIM33 (tripartite motif containing 33)
- TSHR (thyroid stimulating hormone receptor)
- WRN (WRN RecQ like helicase)
